Phenotype: athetotic walking movements
Species: Mus musculus
Database: Mouse Genome Informatics, Mammalian Phenotype annotations of single-gene genotypes
Description: characterized by slow, writhing involuntary movements of flexion, extension, pronation and supination of the paws and toes
Identifier: MP:0001527
Synonyms: athetosis
Parent terms: is a abnormal motor coordination/balance; is a abnormal locomotor coordination; is a abnormal involuntary movement

Genes whose perturbation gives this phenotype (6):
- Ugt1a2 (UDP glucuronosyltransferase 1 family, polypeptide A2): Ugt1<tm1.1Afmu>/Ugt1<tm1.1Afmu> PMID:22094718
- Grid2 (glutamate receptor, ionotropic, delta 2): Grid2<ho-cpr>/Grid2<ho-cpr>
- Ntrk3 (neurotrophic tyrosine kinase, receptor, type 3): Ntrk3<tm1Bbd>/Ntrk3<tm1Bbd> PMID:8145824
- Dst (dystonin): Dst<dt-J>/Dst<dt-J>
- Ntf3 (neurotrophin 3): Ntf3<tm1Lfr>/Ntf3<tm1Lfr> PMID:8208292
- Araf (Araf proto-oncogene, serine/threonine kinase): Araf<tm1Mmc>/Araf<tm1Mmc> PMID:8805280; Araf<tm1Mmc>/Y PMID:8805280
